Gene group: Unclassified oxidoreductases (OXR-U)
Species: Drosophila melanogaster
Database: FlyBase gene groups
Identifier: FBgg0000933
Parent terms: subgroup of Oxidoreductases (OXR)

Members (8):
CG10512 CG17199 CG18808 CG30275 CG31344 dare Iyd sro
